Organism: Homo sapiens
Source: Enrichr library Virus-Host PPI P-HIPSTer 2020
Set type: human proteins that interact, or are predicted to interact, with a virus or viral protein
Resource: http://phipster.org/

Genes (32):
ARHGEF4, B2M, BAG3, CD8A, DAAM1, DIAPH1, EP300, ESR1, EVL, EZR, FASLG, FMNL1, FN1, GRB2, HLA-B, HLA-C, HLA-DMA, ITGA4, KIR3DS1, LILRB1, LILRB2, MEX3C, PFAS, SMAD3, SRC,
SRPK2, STAT1, STAT3, TERF1, TERF2, VARS1, VCAM1

Gene set: Human adenovirus 14 18.4 kDa protein (gene: E3)
